# PRR12 (proline rich 12)

Organism: Homo sapiens
Source: ChEA3 tissue library, pancreas
Content: genes co-expressed with the factor in samples of this tissue

Co-expressed genes (300):
MED25, ZNF865, RFX1, BICRA, KMT2B, CIC, SCAF1, RNF31, PACS2, TBC1D10B, MED15, REXO1, HGS, WDR24, MTA1, DGKQ, MNT, DENND4B, FZR1, ATXN2L, PLEKHH3, POLRMT, BTBD2, SLC26A1, FBXL19,
ZNF316, BRAT1, INPP5E, PIGQ, LMF2, TRABD, SIX5, GRK2, CAPN10, ANAPC2, PLXNB2, CSNK1G2, FBRS, CARD10, NCOR2, NUMA1, TRIM11, DHX34, ZNF213, OGFR, FAAP100, CTBP1, SCRIB, SBF1, CASKIN2,
HSF1, MAP3K11, ALDH16A1, EML3, SBNO2, INTS1, ZNF579, ERF, HDAC10, MAP2K7, ZNF444, ZMIZ2, CAPN15, NDOR1, LRRC14, ATN1, INPPL1, SF3A2, MIER2, STRN4, AP2A1, CNOT12, TNRC18, UBALD1, ATP13A1,
CCDC9, DOCK6, PRKD2, ZDHHC8, AGAP3, LRFN4, TRIOBP, BRF1, CLCN7, TMEM259, CEP131, LZTS2, RHOT2, CTDSP1, RNPEPL1, RFNG, PML, SSH3, RAI1, ATG2A, SAMD10, SLC2A4RG, PGAP6, DUS1L, DMWD,
HDAC7, DVL1, LAMA5, PFKL, ZBTB7A, TEPSIN, SNAPC4, LIME1, ZNF205, EME2, TRMT2A, RHBDF2, MARK2, ARHGAP39, SH2B1, ZGPAT, C1orf159, XYLT2, TSC2, E4F1, MGRN1, PTPN23, TBC1D17, DCAF15, PKP3,
CEP170B, PIP5K1C, ANO8, FLYWCH1, ARHGEF16, PPIL2, CACTIN, ZNF282, DDX51, AGRN, WDR90, TOP3B, MIGA2, RAB40C, NCKAP5L, EPS8L2, AXIN1, UCKL1, LMTK3, RABEP2, ZNF707, TNK2, PKD1P6, XAB2, ZNF276,
MROH1, PCED1A, TUBGCP6, SELENOO, TMC6, INTS11, ARHGEF1, SCAMP4, RP11-1212A22.1, XRCC3, CACNB3, SIN3B, SIRT7, BCAR1, STXBP2, FASTK, EPN1, MAU2, SACK1H, GSDMD, PPP1R12C, ABHD17A, ANKRD9, POLM, ZNF335,
PHRF1, PNKP, KMT5C, PITPNM1, IDUA, EVI5L, CCDC120, CLASRP, PLXNA3, SYMPK, NUP62, ZNF219, ZBTB7B, SMARCC2, PIDD1, INF2, ZNF574, LZTR1, WDR81, CC2D1A, ZNF598, FCHSD1, LIPE, OSBPL5, PNPLA2,
ANKRD11, MED24, ARHGAP27, DPP9, ELMO3, LRRC45, EHMT2, TRAPPC14, NRBP2, SHKBP1, UNC93B1, SLC75A1, RHBDF1, RAB43, RTEL1-TNFRSF6B, KLHL17, STK11, ARFGAP1, JUP, FBRSL1, DENND6B, TEAD3, SLC12A9, ARHGAP33, OTUD5,
PROSER3, SPPL2B, AP3D1, SPATA20, AHDC1, MST1R, RP11-274B21.3, GTF2IRD1, SIPA1, SRC, TEKTIP1, MT-ND4, FHIP2B, NAA60, LIMK1, CRTC1, LRSAM1, MAPK8IP3, THBS3, TCIRG1, SH2D3A, SH3GLB2, SOX13, NPEPL1, MAN2C1,
LRCH4, SIGIRR, DOT1L, ABCC10, MBD3, PLD2, TSNARE1, DGKZ, STK25, PLEC, SHARPIN, MYO9B, HEXD, TMEM94, LAMB2, TECPR1, ARRDC1, CHERP, ABTB1, MYO18A, TRIP10, EHBP1L1, ZNF646, TMEM184B, GGA3,
PTOV1, PKD1P1, AKAP17A, AC093838.4, EGLN2, NAPRT, PICK1, MAP1S, SAMD1, TELO2, FBXO46, MOV10, CLK2, NELFA, COQ8B, ARAP3, FKBP8, FAM193B, NFKB2, RP11-927P21.4, RARA, LPAR2, LGALS3BP, MZF1, TYK2
